Organism: Candida albicans SC5314
Source: Gene Ontology annotations
Aspect: biological process
Evidence codes: IDA direct assay; IEA electronic annotation

Genes annotated directly (1):
- SOD5 (Sod5p): acts upstream of or within, IDA PMID:24711423; IEA

Genes annotated directly: acts upstream of or within, IEA (7):
- CCS1 (copper chaperone)
- CAALFM_C504530WA (mitochondrial 37S ribosomal protein mS42)
- SOD4 (Sod4p)
- SOD3 (Sod3p)
- CAALFM_C301850WA (mitochondrial 37S ribosomal protein mS43)
- SOD6 (Sod6p)
- SOD2

Further genes annotated to more specific terms (3):
- SOD1
- TRR1 (thioredoxin-disulfide reductase)
- TTR1 (dithiol glutaredoxin)

GO term: superoxide metabolic process
The chemical reactions and pathways involving superoxide, the superoxide anion O2- (superoxide free radical), or any compound containing this species.
Identifier: GO:0006801
Synonyms: oxygen free radical metabolic process; oxygen free radical metabolism; superoxide free radical metabolic process; superoxide free radical metabolism; superoxide metabolism
Parent terms: is a reactive oxygen species metabolic process
Child terms with annotated genes: removal of superoxide radicals (8)
